Transcription factor: CREBL2 (cAMP responsive element binding protein like 2)
Species: Homo sapiens
Database: ChEA3 tissue library, colon
Content: genes co-expressed with the factor in samples of this tissue

Co-expressed genes (300):
IL13RA1, UBE2J1, SH3GLB1, NBR1, GNAQ, SLC25A46, FNDC3A, KRCC1, NCOA4, FCHO2, CDC42SE2, CHMP3, ERAP1, PHKB, KAT2B, CGGBP1, HECA, UBL3, ACTR2, PPM1A, PCGF5, KLF3, IFNAR1, ASAH1, EFCAB14,
SERINC1, ERLEC1, SH3BGRL, UBXN4, SACM1L, GPBP1L1, CD164, EIF4E3, SCARB2, CASD1, RPS6KA3, PPP1CB, CDKN1B, AFTPH, C2CD5, LEPROT, EEIG2, RAB5B, CDC50A, HSD17B11, TM9SF3, SLAIN2, C6orf89, SERP1, SEL1L,
TMEM248, PICALM, VPS36, RNF19A, MMUT, ADD3, PAFAH1B1, NUDT16, CLINT1, NET1, STXBP3, PTP4A2, ERGIC1, ITM2B, UGP2, STK17B, NCOA1, CAT, SH3BGRL2, SOS2, TAB2, SAP30L, FAM8A1, PPP2R5A, ZBTB38,
FBXL3, LHFPL2, SERINC3, EDEM1, STAT3, ATP11B, DNAJC3, PPM1B, CAB39, GDI2, TRAK2, BIRC2, CD2AP, CTDSP2, PSEN1, HBP1, USP12, SLC46A3, PDCD4, SLC35B3, GAB1, SUCLG2, RBL2, AZI2, ANKRD13A,
VOPP1, GALNT1, IQGAP2, SARAF, JCHAIN, C1orf21, PRKAA1, SLC25A24, SLC40A1, SNX1, EGLN1, RAB1A, GPD1L, KLF13, ATP1B1, ARFGAP3, EIF4EBP2, SCARA5, PCMTD1, GLUL, NPTN, SELENOP, VAMP4, HIGD1A, ARPC5,
RAB5A, MARCHF8, SNAP23, TGOLN2, MCU, ARL6IP5, ARL1, CALM2, EPS15, CHIC1, ZNF33A, HIPK1, ZDHHC3, ELF1, DYNC1LI2, PAQR8, DUSP16, XK, SCP2, ZFP91, GHITM, SCYL2, ATP8B1, SMARCA2, HADHA,
FAM107B, CCNG2, TMEM50A, MFSD6, UQCRC2, LIPA, IPMK, FBXO34, ITSN2, CTSS, WASHC2C, PID1, VAV3, SH3D19, GALNT7, HADHB, ALDH9A1, HLA-DRB1, ABCD3, CHMP1B, IRF2, MANEA, TRAPPC11, JAK1, MDFIC,
CASP3, EPB41L4B, BICRAL, FGL2, HLA-DRA, KIAA0232, GUCY2C, DTX3L, IFNGR1, EPCAM, VTI1B, MARF1, ZMYND11, EDEM3, N4BP1, STK24, DYNC1I2, SNX4, OSBPL11, BCL2L2, SESN1, TLCD4, UFL1, CDC42, RALB,
PLS1, ERBIN, LMBRD2, CMAS, PUM2, ACTR3, SOS1, MAP3K2, MAN2A1, CAST, SNX9, XBP1, MOB1A, SYPL1, LAPTM4A, GLUD1, UBTD2, FOXO4, MFSD1, CMTM6, CASP7, SLC30A1, GSKIP, TDP2, ST6GAL1,
SUSD6, NDUFA5, TENT5C, MGAT4A, FNIP2, SLC35D1, WWP1, CTSZ, LGR4, CPVL, OTULINL, FOXO3, IL1R1, SH3PXD2A, CRYBG1, MOB3B, CHPT1, NFE2L2, NCOA2, MAOA, TMSB4X, ETS2, BECN1, RP2, PLEKHB2,
GSAP, ANAPC16, TSPAN3, CD24, CNOT6L, DYRK2, RNF38, LPIN2, SEC24A, YPEL2, MBNL3, NRIP1, FUCA1, NUB1, TADA2B, ANTXR2, ITGA4, GDE1, UTP14C, DNAJC13, TAPT1, CNOT8, GABPA, LY75, LNX2,
SNX2, F13A1, DDX17, NT5C2, PLCL2, DDX60, IPO8, FAM120A, MYO1D, GK, CTSO, WASHC2A, RALGPS2, CCNI, IFNGR2, EPB41L3, LRRC66, CAP1, PHF10, TXNIP, DCAF11, PARM1, TMED7, SEPHS2, SHOC2
